# zf30C (zinc finger protein 30C)

Organism: Drosophila melanogaster
Source: GTRD 18.06
Method: at least one ChIP-seq meta-cluster of the factor in the promoter, -1000 to +100 bp from the transcription start site

Bound genes (337):
ab, Acbp1, AcCoAS, Act57B, Act87E, Agps, Alk, alph, Ama, amx, ana, AOX3, apolpp, Apoltp, Argk1, ASPP, asRNA:CR11538, asRNA:CR43299, asRNA:CR43463, asRNA:CR43809, asRNA:CR44431, asRNA:CR45257, asRNA:CR45908, Atpalpha, Atx2,
bbg, ben, blot, brat, Btk, C1GalTA, Cad99C, CadN, Cbs, CCKLR-17D3, Cdc16, CG10283, CG10301, CG11050, CG11263, CG11362, CG11523, CG12075, CG12194, CG12402, CG12643, CG12702, CG12708, CG13082, CG13101,
CG13404, CG13454, CG13921, CG14968, CG15027, CG1640, CG16700, CG1943, CG2246, CG2258, CG2930, CG31021, CG31041, CG31174, CG31431, CG31550, CG32196, CG32590, CG33080, CG33229, CG34377, CG3630, CG3638, CG3961, CG4116,
CG42240, CG42304, CG42353, CG42382, CG42795, CG43347, CG43783, CG44290, CG45064, CG45065, CG4572, CG46307, CG4686, CG4766, CG4789, CG4991, CG5004, CG5199, CG5335, CG5510, CG5674, CG5910, CG6415, CG6891, CG7120,
CG7255, CG7378, CG7386, CG7453, CG7556, CG7896, CG7992, CG9132, CG9164, Chi, Chsy, cnn, cpo, Csp, Cyp4d1, D19A, DCX-EMAP, DEF8, Dic1, disco-r, dl, dmGlut, dnc, Dpp10, dpr16,
Drat, dre4, Drp1, ds, Dus2, dysc, dysf, E(spl)mdelta-HLH, E23, eg, Eip75B, Elba2, Elp6, Evi5, eya, Fatp3, FBgn0003328, FBgn0086035, FBgn0086082, FBgn0259700, FBgn0259822, FBgn0265191, Fbxl4, fd96Ca, FER,
Fhos, Flo2, fzr, gammaSnap1, Gart, Gdap2, gig, GlcAT-P, Gmap, GNBP3, Gp150, Gpat4, gprs, grh, grnd, Gs2, hec, Hem, Hexo2, HP5, HP6, IFT46, IleRS, Imp, insb,
insv, IntS8, Kah, Kank, kdn, kek5, l(1)G0196, l(2)37Bb, l(2)k09913, l(3)psg2, Lapsyn, laza, lbm, Lmpt, lncRNA:bxd, lncRNA:CR32660, lncRNA:CR33218, lncRNA:CR42657, lncRNA:CR42794, lncRNA:CR42862, lncRNA:CR43493, lncRNA:CR43626, lncRNA:CR43940, lncRNA:CR43949, lncRNA:CR44411,
lncRNA:CR44498, lncRNA:CR44526, lncRNA:CR44651, lncRNA:CR44700, lncRNA:CR44723, lncRNA:CR44764, lncRNA:CR44810, lncRNA:CR44885, lncRNA:CR45123, lncRNA:CR45240, lncRNA:CR45352, lncRNA:CR45355, lncRNA:CR45478, lncRNA:CR45593, lncRNA:CR45693, lncRNA:CR45910, lncRNA:CR45911, lncRNA:CR45993, lncRNA:CR46229, lncRNA:flam, lncRNA:Hsromega, lncRNA:marge, lov, Mad, Magi,
magu, mbc, Mccc2, Mec2, MESR3, mew, mir-1000, mir-2496, mir-282, Mmp2, moody, mrj, mthl10, N, nebu, nej, Nepl19, Nepl20, nerfin-1, Nhe2, NimC4, Npc2b, nrv1, Nup98-96, Oli,
Or88a, orb, orb2, Osi8, OtopLa, out, park, pdgy, pdm2, ph-p, phtm, pico, Piezo, PIG-K, PKD, pnt, poe, Pp2B-14D, Prip, ProRS-m, Prosbeta5, Ptpmeg2, px, pyx, rau,
Rbp6, rdgB, rdgC, Remo, robo1, Rpn3, rush, Sarm, Sc2, sei, Seipin, Sema5c, Sk1, snoRNA:Me18S-U1356a, snoRNA:Me18S-U1356b, snoRNA:Me18S-U1356c, Snup, Sobp, soti, sp3, spel1, Spn42Db, Spn42Dc, Src64B, srp,
ssx, stan, stumps, Svil, sw, Tango2, tank, Targ3, tmod, trio, tRNA:Arg-ACG-1-6, tRNA:Arg-ACG-1-7, tRNA:Arg-ACG-1-8, tRNA:Asn-GTT-1-10, tRNA:Gln-TTG-2-1, tRNA:iMet-CAT-2-1, tRNA:Leu-CAA-2-2, Trpm, Tsp29Fb, Tsp3A, Tsp42Eq, Tsp42Er, tutl, twz, tyn,
UbcE2H, Ubi-p63E, unc-119, veil, wech, wit, Wnt4, wrd, X11Lbeta, yin, yki, zfh2
